Organism: Homo sapiens
Source: Enrichr library Rummagene signatures
Set type: gene sets mined from supplementary tables of open-access papers
Resource: https://rummagene.com/

Labelled up (423):
RPL9, RPL22, REXO2, HMGN3, PEBP1, RPS26P11, TMEM14DP, EIF3F, ODC1, RPS9, ETS2, PHB2, PTTG3P, LAGE3, HNRNPA2B1, RPL7A, AKR7A2, EIF3I, RPL11, NDUFAF8, PPP1R1B, DSTN, INPP1, ELAPOR1, UBA2,
DDOST, SNRPB, RPSA, PTTG1, STOML2, RTRAF, RPS16, RPL37, HNRNPA0, FOSL1, EIF5A, SRP9, NDUFAF4, CLDN3, NDUFB2, SPINK4, TSPAN13, MAPK13, EEF2, ST6GALNAC4, EEF1B2, ATP5MC3, H4C5, COXFA4, MORF4L2,
H4C4, HNRNPA1L3, DNAJC19, RPL18A, TMEM106C, RPS27A, HNRNPA3, MATN2, PARP1, MEST, LAMA1, TOMM7, PTGES3, EFNB2, H4C6, UBALD1, RPL8, RND1, TMEM183BP, PYURF, RPS10, FABP2, STMN1, PSMA7, NUCKS1,
PPP1R14B, PRSS3, DMBT1, IFT20, TMEM14C, ATP5IF1, RPL4, ETHE1, RPS3, KLK1, TPSG1, RPL6, ALDH1A1, SMCO4, MRPL37, PABPC3, CD74, TRAF4, PRSS3P2, RPL15, RPS23, NDUFB1, SERP1, H4C11, RPL30,
RPS26, NME1, RPL3, COX7A2L, FAP, ENSA, H2AZ2, MRPL11, JAGN1, RPL35A, HMGN2, NHP2, RPL29, SEC11C, RPL23A, ST6GALNAC1, PRDX1, H4C2, SOD1, UBE2L6, ARL5A, PTTG2, MPC2, COMMD6, MZT2A,
BIRC5, HES6, RPL26, SSR3, ZNF511, NDUFC2, MARCKSL1, LYZ, CYC1, EIF4EBP1, TPD52, BCL7B, DNPEP, ZFP36, YBX1, RACK1, ARL6IP4, FHL2, SLC25A33, PLPP5, RAD23A, ACP1, ATP1A1, SPINK1, CNPY2,
EBNA1BP2, DDX21, COX5A, RPL24, RPL21, LGALS4, GFUS, PHLDA1, RPL37AP8, ATP5F1C, HBEGF, SETSIP, CHCHD2P9, AQP5, EI24, LRRC59, TCEA1, PHB1, B3GNT7, SNRPF, RPS17, RPS28, TMEM183A, HNRNPUL1, CHCHD2,
SLC44A3, SRM, RPSA2, GHITM, SELENOP, RPS15A, MMAB, RBM3, LSM5, BUD23, GDF15, ARMC10, OSTC, TCEA3, TM9SF3, FAM3D, MRPL24, ZNF706, RPA3, APRT, ZCRB1, IGFBP2, GTF3A, RANBP1, ATP5MC2,
PCSK1, SMDT1, EBPL, RPLP1, EIF5AL1, MRPL3, MTDH, EEF1A1P5, RPL39, HSD17B10, ARF6, TTC39A, RPL27, FABP5P3, KDELR2, SUB1, NBEAL1, SPDEF, H4C13, PABPC1, STRAP, HEPACAM2, PFN1, TMEM14EP, UBE2S,
PCBD1, ITLN1, TSTD1, GGH, EIF3L, C2, MCRIP2, RPL10A, ECHS1, AGR2, RPL12, SNRPC, TLNRD1, TMED2, ARF5, RPS5, PRDX4, FOXP4, NCOA7, MCL1, DAP, SMIM31, RPS3A, ICA1, NACA,
MRPL20, PRSS1, RPS4X, CREB3L1, MANBAL, RPS24, H4C16, AGR3, MICOS10, SSR2, C1QBP, COPS6, H4C9, ATP5PF, UQCRHL, EIF3E, H4C12, RPL23, FOXA3, ATP5F1A, EIF4H, COX8A, HNRNPA1L2, NDUFB9, GUSB,
LAPTM4B, H2AZ1, CYCS, GPX2, RAP2B, SNRPD1, PRSS2, KLK12, RPL5, KRT18, HPCAL1, TIMCC, MZT2B, TMEM14A, AQP3, CMIP, IFITM2, RPS6, TGFBI, XBP1, FABP5, SSU72, SEC61B, RPL26L1, PCBP2,
TMEM14B, RAP1GAP, PLP2, HMGB2, ATF4, HNRNPA1, NDUFB8, MRPS15, NQO1, H4C8, ATP5F1B, PDXDC2P, SFPQ, POLD2, CDK4, GGCT, KIAA0040, NDUFC2-KCTD14, RPS14, MANF, DUSP23, HSP90B2P, SLC25A5, MLEC, KCTD12,
LSM4, TMA7, NDUFC1, CCL15, SRSF9, SET, TESC, RPL36A, ATP5MC1, NDUFAB1, SIVA1, RPL17, RPL7, DNPH1, SERBP1, CKAP4, LRRC26, H4C3, SLC12A2, RPL14, RPLP0P6, CNBP, RPS12, RPS20, MRPS35,
SERPINA1, SF3B5, IFITM3, REG4, CCL23, RPS13, LMAN1, TMEM98, CCND2, RPN2, RBMX, RPS2, NENF, ITLN2, NUCB2, RPLP0, JTB, RAB4A, FRZB, CLCA1, H4C1, EMD, PDIA3, UAP1, ERI3,
RPS8, RAN, PARK7, HSP90B1, BANF1, RPL32, GMDS, TMEM263, STXBP1, CDX1, RBP4, CHPT1, UQCRH, MYDGF, RPL19, HMGB1, CUTA, SNRPE, MRPL23, H4C15, EEF1A1, PSMB2, PDXDC1, SMIM19, GADD45A,
SPCS1, TMA7B, SLC1A5, P4HB, SELENOM, H4C14, MGST1, RSL1D1, HINT1, MDH2, AKR7L, ANKH, AKR7A3, SRSF3, RPL37A, IGFBP5, FRMD4B, PLA2G2A, RPS7, HMGN1, METTL5, BTF3, PPP1CC

Gene list: PMC9276750-41416 2022 1748 MOESM4 ESM.docx-0-Genes Sign UP In FAP Tumor Cells
Study: PMC9276750
